PMC6985164-41598 2020 58290 MOESM3 ESM.xlsx-mRNA Up In SNF Subtype2-Hugo Symbol
Homo sapiens, Enrichr library Rummagene signatures

Study: PMC6985164
Set type: gene sets mined from supplementary tables of open-access papers
Resource: https://rummagene.com/

Labelled up (415):
NKX2-1 COXFA4L2 COL1A2 BLK SLC37A2 MRC2 PPFIA4 UNC5A CRP SAA2 ACP7 ADAMTS12 COL6A3 ZNF469 CILP CLXN COL6A6 CGB8 FOXE1 MMP9 SLC11A1 FGF5 CDH26 NRG1 HCAR2
PTX3 OBP2A LHB CYP4B1 ERMN BBOX1 FCGR3B GREM1 UCN2 MSMP SERPINE1 KLHL4 COL6A2 HMGA2 CA1 LYPD3 DLK2 CLCA4 DCBLD2 STAP1 KRT14 CCN5 MCF2 NUP210L ASGR1
PLOD2 EDIL3 PRDM13 SIGLEC14 IBSP MCHR1 COL8A1 CLMP PANX2 FRMPD2 CD209 CSF3R PTHLH MYL1 KRT78 CD79B ARHGAP23 SNCAIP CILP2 SMOC1 BPI PLPP4 COL1A1 B4GALNT1 SPRR2G
B4GALNT4 FCRL5 LOXL2 S1PR5 GUCA1A CD19 ADD2 SLCO1B3 GFPT2 FCGR3A SPRR2A XIRP2 SPOCK1 ST8SIA1 CXCL5 C1QTNF3 CXCL6 KLK6 MS4A1 FAT2 NXPH4 LY6D SLCO1B7 IL13RA2 SVOPL
MLC1 PGLYRP2 GPR87 VGLL3 KCNJ18 KLK8 TESK1 KISS1 AXL IFNL3 COL5A1 LIPK CXCL13 ANKK1 LRRC17 CCL21 CIDEA THRSP IGSF1 SRPX2 DUSP9 UPK3B IGF2BP1 KRT74 GAS2L2
SPRR2D MME GALR2 HCAR3 KLHDC7B KCNMB4 MYF5 GUCA1ANB-GUCA1A PLAT OLFML2A CLEC18C FOXC2 ALOX15B MMP23B GRIN3B COL11A1 PNPLA5 RTL1 CPB2 CLEC18B ANKUB1 CGB1 MEIS3P2 NCCRP1 FABP4
MEIS3 LOX NPBWR1 COL5A2 ATP6V0A4 MMP8 ADGRG3 CD33 PRH2 IP6K3 TRPM8 HTR2C LYPD2 CD70 SOX14 PRH1 LBP KRT6B CCL26 ZNF750 VASN GXYLT2 TMEM52B PEG10 XIRP1
TMEM158 SERPINA9 RGP1 CCDC190 FCRL3 CYP4F22 COL6A1 PLAU SIGLEC5 SLC24A2 MEDAG GPC6 NGFR SP8 COL7A1 CSN3 CYP24A1 ACTN2 MEIS3P1 FNDC1 PTGS2 LRRC15 CLEC18A MAP3K19 HES2
DOC2A IGFL2 KRT6C TNFSF14 COL12A1 EREG SPOCK2 P4HA3 RHAG LHX5 EN1 NUAK1 KRT5 TGM4 WT1 ARMC12 ADAM12 FGF23 NTNG1 ANKRD1 SLC2A5 ALPK2 CTSK ADH7 IGLON5
PF4 ARHGAP20 DMRTA2 CGB2 PLA2G5 CP SNCG IL20RB CAV1 MROH2B FCAMR MYL2 FCRL1 TMEM200B CLDN1 MUC21 AIM2 C8G ITGA5 KRT23 GDF6 CXCR5 SLC5A5 POSTN VEGFC
IFNL1 CD79A SAA4 PLIN1 ICAM5 PDGFRL KRT17 BACH2 PRB3 CDH2 TNFRSF18 SULF1 FAM181A TWIST1 DNAH11 KRT81 COLEC12 AMZ1 AQP9 ITGB3 SCGB1A1 COL5A3 CPXM1 TEKT1 PKD1L2
TREML2 DMRT3 CAPNS2 PRB4 FCRL2 MMP2 LEP MMP13 TMPRSS11D PDE10A L1CAM FAT3 FN1 ADAMTS7 TNC TIMP3 IGFL3 SAA1 SIGLEC6 GRIK2 VPREB3 PRB1 CFHR1 CCN4 SLC7A10
KRT6A LTB FAP GPR12 ASGR2 VWCE TNMD PF4V1 SLAMF9 CGB5 ERICH3 FAM171A2 FMNL1 SLCO1B1 IL1A KCNJ12 CCL2 ZBBX ISM2 IGFL4 RFLNB EPGN WNT3A HTR7 CRYGN
STAC CCL8 SORCS2 MYBPC1 TRIML2 RGS4 SPRR2E GAS1 CGB3 ITGA11 EPYC KANK4 THBS2 SERPINB13 TMEM213 AVPR2 ENTHD1 FGF11 TREM1 MB ADIPOQ RGS20 DRC1 TRARG1 DEFB1
BNC2 PDCD1 CFHR2 NIBAN3 PRB2 IFNL2 IL11 TMEM45A WDR86 NETO1 INSL6 ANGPTL2 UNC5C CASP14 CGB7 CST5 GSDMC SOX11 PCDHGA3 FRMPD2B TENM2 TNNI2 TG SLC1A6 COX6B2
CSRP3 RHCG CR2 PXDN S100A2 ROS1 KLK1 P2RX5 AICDA MMP17 COL3A1 SPRR2B FCRLA SPRR2F IL33R CALCA GALNT9 PAX5 WDR38 AEBP1 CLEC1B VTN SEMA3D CAMK2A LIPF
MELTF SPHK1 VAX1 TCL1A TMEM40 SLCO6A1 TP63 OBP2B NKX2-8 GALNT15 ARSI MMP11 MRAP CD22 FCER2
